microRNA set: keratinization (GO:0031424)
Species: Mus musculus
Database: miEAA, GO Annotations indirect mature

microRNAs (11):
mmu-miR-129-1-3p, mmu-miR-129-2-3p, mmu-miR-181a-5p, mmu-miR-297a-5p, mmu-miR-3064-3p, mmu-miR-3071-5p, mmu-miR-3082-5p, mmu-miR-31-5p, mmu-miR-342-3p, mmu-miR-3470b, mmu-miR-377-3p
